# cyclin K-CDK12 complex

Organism: Canis lupus familiaris
Source: Gene Ontology annotations
Aspect: cellular component
Evidence codes: IEA electronic annotation

A protein complex consisting of cyclin Kand cyclin-dependent kinase 12 (CDK12). Cyclins are characterized by periodicity in protein abundance throughout the cell cycle. Cyclin-dependent kinases represent a family of serine/threonine protein kinases that become active upon binding to a cyclin regulatory partner.

Genes annotated directly (2):
- CCNK (cyclin K): part of, IEA
- CDK12 (cyclin dependent kinase 12): part of, IEA

Identifier: GO:0002944
Parent terms: is a cyclin-dependent protein kinase holoenzyme complex
